GO term: diaphragm contraction
Species: Homo sapiens
Database: Gene Ontology annotations
Description: A process in which force is generated within involuntary skeletal muscle tissue, resulting in a change in muscle geometry. This process occurs in the diaphragm. Force generation involves a chemo-mechanical energy conversion step that is carried out by the actin/myosin complex activity, which generates force through ATP hydrolysis. The diaphragm is a striated muscle that is necessary for the process of respiratory gaseous exchange.
Identifier: GO:0002086
Parent terms: is a involuntary skeletal muscle contraction; is a respiratory system process
Aspect: biological process
Evidence codes: IEA electronic annotation; IMP mutant phenotype

Genes annotated directly (2):
- TNNC1 (troponin C1, slow skeletal and cardiac type): involved in, IEA
- GAA (alpha glucosidase): involved in, IMP PMID:16917947
